Organism: Mus musculus
Source: Enrichr library ENCODE Histone Modifications 2015
Set type: genes marked by a histone modification in a cell type, from ChIP-seq
Resource: http://genome.ucsc.edu/ENCODE/downloads.html

Genes (2000):
A730017L22Rik, Sdf2, Rsl24d1, Ubr1, Oip5os1, Recql5, M6pr, Prkaa2, Tmem170b, Stx17, Smchd1, 2610306M01Rik, Polr2b, Slmap, Acacb, Srxn1, Gkap1, Bcl2l13, Smad4, Zc3h11a, Wdr70, BC024386, Ubxn4, Suz12, Pxk,
Akap9, Bnip2, A930015D03Rik, Mfap3, Patl1, Trappc12, Ttc8, Gatd1, Chtf8, Slc35d2, Tmco1, Ptpn23, Erp44, Rc3h2, Vdac1, Tmem131, Wdr46, Hmgcl, Appbp2os, Ehmt1, Eif2s3y, Ube2s, Tmem179b, Mtmr2, Fermt2,
Anapc2, Ssu72, Casp3, Rpn1, Zdhhc8, Rfc2, Ikzf4, Cyp2j5, Tubgcp3, Chuk, Kpna2, Errfi1, Lin7c, Crebbp, St3gal3, Pgp, Cers2, Mllt11, Stxbp5, Gm6981, Susd6, Snord42b, Rnf19a, Rpl14, 4930413G21Rik,
Mir744, Yipf3, Ywhag, Cep170, Mir1933, Terf2ip, Tkfc, Dnajb7, 1700034P13Rik, Mylip, Vcf1, Dusp11, Zfp768, Eps15, Cgn, 4930429F24Rik, Cnih4, Tfb2m, Prox1, Lrp12, Crkl, Caap1, Ifitm5, Nnt, Tmem9b,
Tmem176a, Psmb2, Smarcd1, Srp19, B4galt7, Vps39, Bin2, Plekhm2, Ireb2, Hmgcr, Eif2s2, Cfap97, Zyg11b, Thap4, Spopl, Ado, Efnb2, Hspa4, Mir3092, Faf2, Usp10, Dhx30, St7l, Cep250, Med13,
Rhob, Sgpp1, Timm22, Wdr26, Lnpep, Mir17hg, Akr1c12, Ice2, Ddit3, Ocln, Rap1gds1, Vezf1, Serbp1, Gm20604, Mir1930, Dctn5, Ankra2, Nelfa, Ammecr1l, Lin9, Rbm45, Adarb1, Mir101b, Dbr1, Snrpb,
Cps1, Scfd1, Smoc1, Bin3, Cpn2, Qsox1, Cdkn1b, Zfp267, Zc3h7a, Foxk2, Wdfy1, Cdk12, Eif3m, Polr1has, Mbip, Ptar1, Ogfrl1, Fli1, Dctn1, Ubr7, Stk36, Cox11, Fzd6, Lsm12, Mark3,
Hibadh, Elp1, Cnpy4, Aar2, Anapc1, Rbks, Dusp16, Lman1, Recql4, Naif1, Fam222b, Socs5, Fam174a, Frs2, Stard10, Hpgd, Pnn, Atg4b, Aagab, Zfp770, Prdm2, Pcid2, Sacm1l, Sar1b, Snx12,
Ube2r2, Cep85l, Ap2b1, B230217O12Rik, Aqr, Xpo5, Cops2, Snrnp48, Depdc7, Gcn1, Ifi35, Slu7, Glod4, 4732416N19Rik, Raf1, Prkcd, Ppid, Rbbp4, Pum1, Taf3, Mir19b-1, Cwc15, Grb14, Cnot7, C78339,
Gabarap, Arf6, Als2cl, Ero1a, Smyd5, Gopc, Atl2, Sptlc1, Mir148b, Mycbp2, Atp6ap1, Ipo11, Katnbl1, Pkd2, Acvr1, Ubl5, Gpam, Zfp800, Gtpbp4, Slc30a7, Mtnap1, Prpf38b, Chpt1, Arf4, Zbtb11os1,
Rpl34-ps1, H3f5, Mapk1, Cdc73, Nsmce2, Slc66a1, Clhc1, Trappc8, Pip5k1a, 2310068J16Rik, Mzt1, Pik3ca, Usp14, BC017158, Eif3a, Tlk1, Vps8, Cfdp1, Zfp385a, Ces1f, 1110065P20Rik, Tnks2, Mirlet7g, Gm4532, Ces1g,
Cmas, Micu3, Ing2, Cxadr, Snrpb2, Banf1, Zfp777, Tjp1, Pds5b, Supv3l1, Sdhaf2, Arsg, Pacs1, Oxld1, Retreg3, Zfand4, Map2k3, Mrps34, Arhgap5, Cul2, Gatad2b, Syap1, Stat3, Gtf2a2, Hspbap1,
Sumf1, Rtp4, Txndc11, Marf1, Pgrmc1, Zfp384, Ddx20, Gba1, Srsf10, Scmh1, Fancm, Gm20324, Ptcd1, Btf3, Afg3l1, Pebp1, Mrpl55, Cnot4, Pcmt1, Stx12, Cttnbp2nl, Got1, Cdcp1, Fbxo5, Rbpms,
Clip1, Marchf5, Dnajc2, Noa1, Mir3077, Vti1a, Kif15, Exoc8, 4933431G14Rik, Mir5098, Ccdc77, Whamm, Tmem167, Marchf6, Tchp, Fbxo33, Pde8a, Mcrip2, Rnf2, Tnpo2, Thap3, Ythdc1, Dhdh, Sav1, AY074887,
Crk, Nae1, Casp8ap2, Stx8, Axin1, Nrp, Zfpl1, Mir5132, Wdfy3, Nars1, Cimip3, Rnf130, Eif2ak3, Bicra, Clk1, Bzw1, Sppl3, Flii, Fbxw5, Zfp780b, Ago2, Cxcl11, Clock, Zfp410, Eif5,
Hycc2, Marcksl1, Ppp2ca, A330035P11Rik, Ppp4r1, Spg7, Mphosph10, Tab2, Zfp707, Papolg, Atp9b, Fnip2, Dleu2, 1700066M21Rik, Ranbp9, Adprs, Usf3, Hnrnpk, Fhip2a, Clptm1l, Mettl6, Kbtbd4, Carmil1, Trim11, Snora16a,
Tmem135, Pcp4l1, Ebna1bp2, Abi1, Fam135a, Pfdn1, Pdxdc1, Gm13363, 4933421O10Rik, Rpl35, Snx16, Scarna3b, D330023K18Rik, Morn5, Rpl9, Golga4, Mri1, Aak1, BC016423, Snapc3, Ddx6, Chaserr, Sgms2, Trappc6b, Cd164,
A630072M18Rik, Atp6v1b2, Pfdn2, Mat2a, Faah, Fbxo28, Lonp1, Slc16a1, Sec31a, Fyttd1, Snx30, Spred1, Krit1, Prkaa1, Plcl2, Igf2r, Calr, Sap30l, Ripk1, Dmac1, Ndufs1, Cxcl17, Ivns1abp, Rcor1, Rfxap,
Mir3075, Sh3bp5, Ccdc127, Zfyve27, Eme2, Pttg1, Tmppe, Anxa11, Slc4a4, Vdac2, Mocs3, Zdhhc24, Mir17, Bmpr1a, BC020402, Fastkd5, Snord55, Cenatac, Stxbp4, Foxo1, Fastk, Mtor, Smpd4, Mtmr9, Trim32,
Fancf, Dclk2, Tlcd4, Ptpn21, Ahcy, Capn2, Aco2, Slc17a8, Slc11a2, Numb, Gabpb1, Sh3bp5l, Igip, Ip6k1, Anapc7, Xrcc4, Dnttip1, Rmi1, Cltb, Htt, Ppp4r2, Prpf39, Cog7, Klf3, Zfp664,
Pcbp2, Nif3l1, Hhex, Sdcbp, Naa60, Diablo, Utp18, Wdr77, Ubqln1, Plaa, Osbpl8, Eef1d, Rtf1, Stk24, Fam185a, Ubqln4, Zfp292, Catsper2, Vps50, F12, Mir26b, Lrig2, Polr3c, Zdhhc9, Rabl3,
Mad1l1, Prrc2c, Stamos, Thumpd2, Fkrp, Mtus1, Ddx10, Ccdc137, Zhx3, Hipk1, Rpl34, Phf10, Vezt, Snai1, Map2k4, Smim20, Tsr3, Gm15713, Mir5123, Gm10033, Aga, Elf1, Hipk2, Aebp2, Rbbp6,
Setd1a, Pex11b, Ptbp3, Larp1, Lmnb2, Wapl, Dicer1, Atrip, Prpsap1, Zfp422, Mettl25b, Psmd9, Prkacb, Chmp2b, Rtca, 2510002D24Rik, Azin1, Fam133b, Hace1, Gm2518, Pex6, Dnajc16, Taok1, Mob2, Cep120,
Mrpl37, Esyt2, Taf8, Tmx3, Acsl5, Elovl2, Uxt, Lsg1, Zfp961, 4930506C21Rik, Rbm26, Irf2bp2, Tmem38b, Tm2d1, Csnk2b, Vamp3, Fig4, Tbca, Ctsl, Map3k5, Mir18, Ppp1r13b, Mir1961, 5430405H02Rik, Fgd6,
Bach1, Dact2, Tmbim4, Pitpnb, Rcl1, Mocs2, Itsn2, Abt1, Nf1, Abcb10, Asxl1, Eaf1, Commd7, Sik3, Ube2d2b, Sin3b, Map3k2, Prep, Snora21, Tmed7, Osbpl11, R3hdm2, Lyset, Mkln1, Bag1,
Ccdc85c, Rftn1, Ncaph2, 4930478L05Rik, Ptp4a1, Cdip1, Ipo7, Cpsf7, Golgb1, Klf12, Psmf1, Cbl, Gpalpp1, ADSS, Uhrf2, Tab3, Skil, Naa15, Eif3c, Cnot2, Eid3, Zc3h14, Nkrf, Tpd52, Bod1,
Atp6v1a, Mtmr3, Zfand5, Edc3, Mims1, Hectd1, Cisd1, Trmt11, Etnk1, Pdap1, Sos1, Rasa2, Ddx50, AV051173, Arl6ip6, Cul4a, Vps37a, Usp46, Idh3b, Zfp276, Mir340, Stx16, Noct, Gigyf2, Mdm4,
Tyw5, Prrc1, Eif1a, Akap10, Polr2m, Wbp4, Cat, Reps1, Cask, Mthfd2l, Taf9, Zdhhc3, Prr16, Yipf4, Atg14, Abhd17b, Ndufs4, Dhrs1, Gtf2h4, Prr12, Kdf1, Traf6, Usp31, Ddx46, Cyp2d10,
Serpina3m, Rev1, Moap1, Prkrip1, Bend7, Ndufb6, Noc3l, Tns3, Mob1a, Snord95, Myo18a, Pde7a, Ube2q1, Gdap10, U2af1, Ttc21a, Noazfp, Acbd3, Prmt1, Man2a1, Serp1, Tmem50b, Lsm5, Ap4s1, Pigx,
Gpr107, Tax1bp3, Snrk, Rsrc1, Abhd16a, Haus6, Man1a2, Snord37, Zcchc9, Sqstm1, A630066F11Rik, Cdc42bpa, Rpl36al, Adipor2, Pigbos1, Gripap1, Slc35a3, Ptp4a2, 4921511C10Rik, Tgfbrap1, Slf2, Ppp2r5e, Recql, Ccdc40, Cpeb3,
Nsrp1, Slc39a9, Tbl2, Fubp1, Alkbh1, Cep19, Akap17b, Wwp1, Zranb1, Ube2z, Osbpl2, Tomm22, Slc40a1, Ints12, Mta3, Slc35b1, Wdr83, Rps27a, Champ1, Dnajc3, Ndufa1, 1700108J01Rik, Mitf, Utrn, Nsmf,
Gm7334, Abcb4, Hgs, Ifnar2, Gclc, Rps8, Ankrd42, Psmb7, Gcc1, Crot, Rwdd4a, Gtf2e1, Glud1, Tomm5, Fndc4, Alas1, Rpl23, Ten1, Bptf, Atp5mc3, Degs1, Hspa8, Ankrd13a, Psme4, 1700016L04Rik,
Chst13, Atg12, Fbxw7, Pfdn6, Mir20a, Srp72, Spata33, Hbs1l, Dnajc5, Utp15, Fbrs, 1700045H11Rik, Smim10l1, D330050I16Rik, Samd4b, Nsun2, Fer, Lyst, Akr1c14, Pspc1, Polr2c, Slc25a42, Aplp2, Sec13, Ldlrad4,
Cox7c, 1110059G10Rik, Wasl, Dmxl1, Nup210, Virma, Endov, Gm12669, Arl5a, 2610507I01Rik, Slc35a2, Smarcc1, Szt2, Xpo7, Slirp, Mrpl52, Sucla2, Trmt10c, Ripk2, Nup88, Helz, Atad3a, Vti1b, Oser1, Ddx19a,
Map3k13, Erlec1, Cbfa2t2, Acp1, Jak1, Klhdc3, Lnx2, Ppp4r3a, Tbrg3, Ube2n, Maml1, Pex5, Enox2, Smad2, Vps25, Zyg11a, Atpaf2, Cnbp, Sarnp, Mmp19, Fam120c, Mir1192, Tmem176b, Xkr6, Prr14l,
Chd7, Jcad, Mrpl48, Rps16, Crtc2, Gpatch1, Kars1, Lmtk2, Ubxn7, Dnajc13, Med26, Akr1c6, Lrsam1, Ccdc186, Ppp4c, Cct4, Atp6v0c-ps2, Rpl10, Traf7, Bltp3b, Dcaf8, Phka1, Rpl6, Yrdc, Tfg,
Eftud2, Entr1, Plrg1, Sh3rf1, Rps6kc1, Mau2, Slc4a1ap, Rbm25, Efr3a, Klhdc10, Arfgef1, Bphl, Rab12, Taf6, Mpz, Bud31, Epb41l5, Zkscan1, Ift25, Nomo1, Cdo1, Mrps30, Rps6kb1, Zwilch, Snord68,
Ctnna1, 1700034J05Rik, Ikbkb, Scyl3, Tmtc3, Clint1, Vps13d, Zfp445, Gorasp1, Med8, Ssrp1, Sc5d, Srsf11, Ap5m1, Rbm33, Ephx2, Btbd3, Gpatch2l, Tbp, Rp9, Commd9, Fdx1, Brd10, Ssna1, Usp30,
Mrpl9, Stmn1-rs1, Vps51, Tmem64, Oga, Zfp507, B130006D01Rik, Dhx8, Emc8, Ccnyl1, Usp47, Sft2d1, Sugp1, Zfp3, Camsap2, Abl2, Golga1, Ubl7, Tmie, Fbxo11, Lrrc20, Nap1l4, Vta1, Emc7, B3galt2,
4930507D05Rik, Tfam, Thoc2l, Zfp553, Cip2a, Uba2, Slk, Skap2, Herc1, Fbxl3, Ugt3a2, Pigw, Dld, Ppil4, Diaph1, Rufy3, E130304I02Rik, Tug1, Nufip1, Dync1i2, Rtp3, Usp25, Pofut4, Eml4, Pdia3,
Vps54, Ormdl2, Araf, Ylpm1, Hus1b, Klhl2, Tnpo3, E130308A19Rik, Ankrd13c, Zdhhc21, Alkbh4, Zfp207, Phf20l1, Fam107b, Rnf113a1, Sap30bp, Vps13c, Atrnl1, Tctn1, Strn3, Maf, Zbtb2, Ahr, AK010878, Ciao1,
Map4k5, Scaf4, Add1, Rap1b, Adcy6, Myd88, Rnf111, Pmpca, Dhx15, Exoc5, Mir423, Rpl8, Rps27l, Slc37a3, Pard3b, Inip, Tcta, Chd6, Pias4, Hsd17b4, Eif3k, Ubfd1, Zfp952, Dnaja4, Rreb1,
A330032B11Rik, Blmh, 9330020H09Rik, Pik3r4, Alyref, Trappc2, Abcf1, Micu2, Rnmt, Nedd8, Slc25a51, Cep20, Arl16, Coq2, Nrsn1, Fhip1b, Usp33, Snord85, Reep6, Arcn1, Arpc1b, Psmd1, Herc3, Kdm4d, Atp6v0d1,
Cbx3, Ankrd27, Slc25a25, Rpl7l1, Dnaja3, Zzef1, Kif21a, Cnot6l, Sqor, 2700069I18Rik, Ddx5, Ccser2, G6pdx, AF357399, Cptp, Pak1ip1, Snx6, Ergic2, Bicral, Psme3ip1, C4bp, Tra2b, Pwwp2a, Washc4, Stt3a,
Pygo2, Tmem80, Pgs1, 9330151L19Rik, Ntng2, Stk35os1, Eif3h, Apmap, Ube2j2, Llph, AU040972, Srsf7, Atp6v0b, Chmp3, Qng1, Metap1, Arhgap1, Klhl12, Atp11c, Arhgef18, Trp53bp2, Scaf8, Trappc11, Ints11, Dazap1,
Arpp19, Als2, Spcs2, Tubgcp6, Mir148a, Anks3, Cyb5d2, Rpl37, Rsrp1, Tmem223, Ncstn, Son, Ggps1, Rnf115, Sae1, Plod1, Kif13b, Immp1l, Atl1, Phf6, Thoc7, Hcfc2, Lypla1, Hsp90aa1, Usp45,
Ppm1a, Pim1, Cacna1d, Itgav, Dennd6a, Dcun1d5, Aldh7a1, Xab2, Aifm1, Sh3yl1, Ndufa10, Ufm1, Fbxw8, Rpl4, Slc44a1, Mrpl32, Wasf2, Arpc2, Nup205, Bloc1s3, Zc3h15, Washc5, Crb3, Znhit3, Anln,
Tnip2, Dpcd, Pcf11, A530013C23Rik, Nit1, Lmf2, Zdhhc6, Dpm1, Cog8, Mir137, Washc1, Trmt1, Suclg2, Msantd2, Erbb2, Mef2a, Wwp2, Capza1, Brwd1, Ndfip2, Saraf, Fbxo31, Pop4, Pdcd10, Zfp266,
Bcl9, B3galt1, Rbmxl1, Cul1, Zfp408, Vps41, Gtf2h1, Slc35d1, Rock2, Dnajc10, Rgl3, Pln, MIR193, Spin1, Pde3b, Klhl15, Pcgf5, Map1s, Chmp7, Gm11696, Slc16a6, Arl6ip5, Bltp2, Dnajc28, D5Ertd579e,
Lrch1, Rictor, 4930453N24Rik, Ero1b, Nup98, Emc3, Copb2, Lrrc58, Pmm2, Cnot6, Ube3a, Cep68, Mknk1, BC039771, Ambra1, Lrrc14, Cdc42, Ptpn11, Lrp6, Tma7, Ppp1r21, Mtx2, Eif3e, Csnk1a1, Zfp326,
Uba5, Slc18a1, Creb3l2, Tmx1, Tbck, Rps6ka3, Brd4, Paf1, Sptan1, Sec22b, Dcaf6, Psma2, Ralgapa2, R3hcc1l, Bpgm, Uqcrfs1, Adamts2, Eef1b2, Zbtb8os, Sdhc, Tsc22d2, Ankrd46, Trmt61a, C6, Gmcl1,
Nr6a1, Lsm10, Snd1, Zup1, Phtf2, Mrps2, Hnrnpr, Slc48a1, Gpank1, Poll, Tuba4a, 5031425E22Rik, Tiprl, 4930483J18Rik, Odc1, Golt1b, Sub1, Usp21, Nbeal1, Agmat, Bad, Txndc15, MIR1940, St7, Cox4i1,
Acbd6, Utp4, Rab11fip1, Marveld2, Herc4, Rhobtb1, Sdha, Nfkbia, Sowahc, Srfbp1, Mrtfa, Mbd5, Ttc7, Entpd7, Tsc22d3, Cdk16, Nxf1, Ndfip1, Gpt, Pum2, Ube2k, Sympk, Fam174b, Mff, Ccdc50,
Srsf6, Ric1, Elob, Ywhab, Foxn3, Enoph1, Sord, Mirlet7a-1, Cadps2, Ccnt1, Atp5mg, Pgrmc2, Mpdz, Lats2, Tex2, Eif1ad, Pex14, Mtif3, Cd99l2, Npas2, Cpsf6, Pfn2, Mgat2, Extl3, Exosc7,
Rpp30, Elk1, Tex10, 4930579K19Rik, Sec24a, Ube2j1, Rbm28, Kpna3, Hif1a, Zmym4, Nop56, Zdhhc17, Sar1a, Vps35, 1700008J07Rik, Ahcyl2, Med30, Tysnd1, Eif3j1, Palb2, Ern1, Tbc1d16, Emc6, Smap1, Peli1,
Cyp4f17, Hivep3, Tmem234, Sem1, Rigi, Bud23, Gnptg, Gm9920, Med9, Paics, Gm12238, Serpinb6a, Rusc2, Rpl29, Lyar, Elp4, Pi4kb, Hectd2, Nup188, Ccnj, Setd5, Kif2a, Xrn1, Usp34, Ash1l,
Uox, Snapc2, Lonp2, Isg20l2, Armcx3, Mkrn1, Ifitm2, Slc35b2, Cnot9, Morc2a, Gm5475, Hnrnph3, Gjb1, Dcun1d3, Vps29, Hmox2, Map3k3, Hdac4, Smarca4, Particl, Polr1h, Orc6, Orc4, Rbbp9, Zfp106,
Lig3, Esd, E330033B04Rik, Papss2, Adcy9, Coxfa4, Maco1, Ssb, Slc7a2, Rbm39, Arhgap21, Pigb, Zbtb33, Klhl5, Ppard, Rnf170, Pdzd8, Ddx47, Ifngr2, Hspa5, Rnf25, Perp, Nscme3l, Cfl2, Senp2,
Cyp2u1, Clns1a, Mrps10, Psmd14, Gmps, Mrm3, Dnaaf9, Tcte2, Dnajc21, Ugcg, Itsn1, Rprd1b, Tbccd1, Slc20a1, Rrp36, Sap18b, Ndufab1, Il6st, Uchl3, Sirt5, Zc3hc1, Zfand3, Exd1, Yipf5, Stim1,
Prpf4b, Chmp5, Tfrc, Rfx7, Rps6, Stam, Ppp1r12a, Kif5b, Acox1, Ube2v2, Coa6, Napb, Agfg1, Pard3, Aimp1, Plet1os, Eloa, Rab7, Pom121, Ifnk, Ociad1, Zfp799, Rabl6, Mecr, Eola1,
Calm2, Acsm1, Gm9961, Pan3, Lclat1, Slc10a7, Nop9, Gid4, Tcerg1, Bap1, Azgp1, Psme3, D8Ertd738e, Thrb, Neurl1b, Supt6, Khdrbs1, Tbc1d15, Akap8, Pon1, Ube2o, Tmem186, Hsd17b12, Spryd3, Ep300,
Ptges3, Uqcrb, Rnf103, Glb1, 2900005J15Rik, Skp1, Zfp933, Kcnn2, Bloc1s4, Pelo, Gphn, Sumo1, Eif2ak1, Otud4, Zc3h4, Atp13a3, Igfbp7, Wdr74, Me1, Rai14, 4930558J18Rik, Itm2b, Ndufa12, Maip1, Map1lc3a,
Rragc, Chsy1, Ugt1a2, Snord58b, Dnajb3, Dcun1d1, Grpel2, 4930579G18Rik, Dnaaf8, Ppp2r1b, A330041J22Rik, Ptprj, Nifk, Tapt1, 1110038B12Rik, Cd47, Agpat2, Hyal2, 1110028F11Rik, Srsf9, Rspry1, Txnrd2, Trp53inp1, Mak16, Gnai3,
Plekhg5, A1cf, Psmc6, Ankib1, 1700067K01Rik, Ei24, Dnajb11, Dhx36, Ralgps2, Cenpv, Eea1, Lypla2, Nopchap1, Eef1a1, Nudc, Snapin, Zcchc8, Scaf1, Zfp157, Plg, Trrap, Cpsf4, Mbd1, Pcm1, Mpv17, Atp6v1h,
Lrrk1, Acsf2, Stx18, Aftph, Rfc1, Scx, Psmc2, Cope, Gm19461, Hsp90ab1, Phf14, 1700120E14Rik, Bora, Gmeb1, Akr1c13, Ndufa8, Rilpl2, Eif3j2, Amfr, RAB1, Sipa1l2, Tmem214, Mir30a, Pin1, Inafm2,
Timm10b, Ezh1, Dnajb4, Tomt, Trp53i13, Atp6v0c, Gzf1, Polb, Akr7a5, Qser1, Snhg20, Spg11, Cggbp1, Ccdc174, Lrg1, Sel1l, Tacc1, Mea1, Slc9a6, Polr1c, Abhd12, Lenep, Mirlet7f-1, Twf1, F2r,
4930442L01Rik, Atp5po, Ndufs2, Ap3s1, Arfrp1, Pdhb, Rc3h1, Prkar2a, Wdr59, Nsd3, Setd2, Ndufb3, Gnb1, Rtcb, Med17, Stbd1, Med19, Zfp2, Prkag2os1, Actr10, Cahm, Coq5, Cep350, Ccnk, Galk2,
BC056474, Rmdn2, Fem1b, Rnpepl1, Sirt2, Arfgap3, Tut7, Preb, Mga, Appbp2, Lpcat3, Wsb2, Ndufb8, Scaf11, Ttc14, AA543186, Cpox, Gfus, Pigt, Dazap2, Magoh, Slc30a9, Nol10, Dcaf7, Itprid2,
Rprd2, E2f4, Cand1, Gpc4, Pwp1, Plekhm1, Dnajc11, Dpyd, Fbxo25, Dnajc30, Ncoa3, Wbp11, Nip7, Jmjd1c, Uso1, Lamp2, Mir19a, Dnaja2, Ube2w, Rab3gap2, Sod1, Mapk8ip3, Lats1, Brf1, Hdac1,
Plet1, Ythdf3, Atg101, Snord17, Fxr2, Ogfr, Gstcd, 4930592I03Rik, Ramac, AI597479, Ngly1, Tnpo1, Hdac2, Cnnm2, Copb1, Gm15880, Mkln1os, Zfp362, Usp40, Nr0b2, Fndc3a, Lnpk, Wdr43, Asb3, Polr1b,
Glt1d1, Mnat1, Tbl1xr1, Rnf11, Rbfa, Man1b1, Arid4b, Irgm1, Mrpl15, Copa, Pet100, Ist1, Zdhhc7, Slc25a30, Pgls, Eif2s3x, Hinfp, Dedd, Ino80, Comt, Fam199x, Lrrtm2, Rad23b, Zfc3h1, Chic2,
4833418N02Rik, Rpf1, C8a, Rlf, Rbm5, Tspan15, Ntmt1, Dolk, Mtf2, Zfp512b, Bmp2, Cblc, Riok3, Ppan, Atp13a2, BC026590, Ramacl, Smndc1, Snora47, Fam193a, Hps5, Rapgef2, Ppp1cb, Dock1, Kdelr2,
Prpf18, Usp22, 1500015A07Rik, Nup214, Fam114a2, Nol12, Thap12, Ipo5, Ddx56, Nrf1, Supt7l, Sptlc2, Invs, Hnrnpdl, Gm6498, Adra1b, Ago1, Larp1b, Ncor1, Cct2, Casd1, Klc1, Rab5if, B4galt5, Tmem127,
Taldo1, Sp3os, Zbed6, Mir1981, 2210016L21Rik, Lrch3, Mir92-1, Naxd, Chm, Irak1, Zfp638, Dzip3, Naa50, Prss48, Septin10, Fchsd2, Sec24b, Pithd1, Upf2, Trappc6a, Extl2, Ptpn2, Hook3, Ngdn, Naa40,
Mast2, Dvl3, Phlpp2, Babam1, Plagl2, Kdm1a, Tbc1d8b, Celf1, Tra2a, Usp8, Luzp1, Ube2b, 4933406I18Rik, Chd8, Arnt, Med4, Eif2a, Lrrc59, Nup58, Rpl12, Chmp1a, Cdc40, Slc27a5, Styx, Rala,
Ppara, Serpinf2, Tm9sf2, Spata22, Ftsj1, Lias, Dock7, Mir185, Necap1, Zfp708, Tm9sf3, Zfp672, Zfp592, Map2k3os, Atp7a, Exoc7, Yeats2, Krcc1, Slc36a1, Babam2, Ears2, Cox7b, Eif3i, Tsc1, Sec14l1,
Hdhd5, Kmt2e, Il17rc, Stx6, Mvp, Rps13, Ryk, Idh2, Ofd1, Afdn, Mpst, Exosc10, Arfip2, Zbtb49, Trit1, Mafg, Mbtd1, Myo19, Akap8l, Med1, Sh3bgrl2, Nckap1, Ugt2b34, Bdp1, Zfr,
Ppat, Hoxb4, 1700001D01Rik, Hspbp1, 4931440P22Rik, Dync1h1, Dnajb9, BC030336, Tmem63b, Ubb, Vapa, Stat5b, Nfkbib, Ift46, Lamp1, Pheta1, Tgfbr1, Ndufv2, Tmem183a, Eci2, Ndufaf1, Rbsn, Dennd5b, Rbm22, Tmem238,
Hacd3, Cyb5b, Ralgapb, Cct5, Csnk2a1, Stau1, Lrig3, Lrrc40, Tubg1, Mir3058, Mir1931, Nfic, Xk, Btg3, Prkag2, Ndst2, Ccdc51, Nap1l1, Zfp111, Cops7b, Itgb5, Chmp1b, Cdc50a, Crem, Dpy19l4,
Zzz3, Rnf24, Atrn, Smarcb1, Snord53, Pnkd, Zfp24, Rbm42, Foxj3, Picalm, H1f0, Pik3c3, Tmed8, Oxsm, Zfp655, Fnip1, Nprl3, Mir718, Rnf5, Cdc42se1, Tram1, Snora3, Nbas, Chp1

Gene set: H3K79me2 liver mm9
